Organism: Homo sapiens
Source: Probes & Drugs

Targets (12):
- ALDH1A1 (aldehyde dehydrogenase 1 family member A1): biochemical pActivity 5.0
- FFP: biochemical pActivity 4.7
- MAPT (microtubule associated protein tau): biochemical pActivity 4.75
- NFKB1 (nuclear factor kappa B subunit 1): biochemical pActivity 5.71
- NFKB2 (nuclear factor kappa B subunit 2): biochemical pActivity 5.71
- NPC1 (NPC intracellular cholesterol transporter 1): biochemical pActivity 6.35
- PHKA2 (phosphorylase kinase regulatory subunit alpha 2): biochemical pActivity 4.55
- RAB9A (RAB9A, member RAS oncogene family): biochemical pActivity 6.5
- RELA (RELA proto-oncogene, NF-kB subunit): biochemical pActivity 5.71
- RORC (RAR related orphan receptor C): biochemical pActivity 4.72
- TIMM10 (translocase of inner mitochondrial membrane 10): biochemical pActivity 5.65
- TIMM23 (translocase of inner mitochondrial membrane 23): biochemical pActivity 5.39

Compound: PD227430
